Organism: Homo sapiens
Source: ChEA3 tissue library, ovary
Content: genes co-expressed with the factor in samples of this tissue

Co-expressed genes (300):
POU5F1P4, BACH2, KRTAP3-2, KRTAP3-3, RTL8A, SMO, MC3R, KRTAP16-1, MTATP6P7, RP11-702F3.2, GPHB5, CICP26, RP11-822E23.5, FP325331.1, TOB2, ZNF423, ST6GALNAC2P1, RP11-414C16.1, HM190170.1, MYLK4, ANO8, RP11-485B17.9, RP11-330H6.5, EVPL, RP11-165N19.2,
TAF6, TIMD4, NPAP1P6, C11orf24, PHETA1, KASH5, ZNF276, RP13-150K15.1, RNF7P1, GGTLC2, CAMK2N1, PPP2R2B, GATA1, HSPB6, DUX4, DENND2C, TMEM145, CCDC7, AL138479.3, TBC1D4, RFX2, RP6-159A1.2, PLIN5, EN2, IFFO2,
RP11-822E23.6, APBB3, LMTK2, TYK2, ARIH1, DOK4, OR51S1, RP11-192C21.1, FAM167A, GRAMD1C, MARCHF3, BRPF1, POM121C, AGRP, CEP170B, ANKLE2, CTC-281F24.3, C9orf50, DNAH1, JAKMIP2, ARRB2, RP11-313E19.1, KRT13, CTC-518B2.8, NBL1,
LRCH4, VSTM2A, UTP3, RP11-342F17.1, GGT8P, DPRXP6, DNAI4, YY1P1, EIF4ENIF1, PCGF3, CPNE6, SAP130, SGCA, STIMATE-MUSTN1, DTX2P1, LIMD1, INPP5D, VSNL1, NDUFAF3, RPL29P3, ANO7, GGTLC3, CTBP2, LY6G6E, JMJD4,
RMDN3, AC116050.1, STAG3L2, MAPK10, RUSC1, TMEM204, UQCRFS1P3, ADRB3, GPR153, CARINH, NABP1, PABIR2, MUC4, ANO9, IFI27L2, C1QTNF5, SALL4P5, UBAC2, TIMM29, HADHB, KLHL30, ANGPTL2, POM121L9P, BRF1, RP11-578F21.2,
OSBPL7, ZC3H7B, LASP1NB, CGREF1, AC092170.1, KLHL32, ZDHHC19, SHOX2, NCKAP1L, TEDC1, DNM1, CTD-2616J11.11, EVA1B, DCAF15, CALM2P2, DGKZP1, HACL2, GPAA1P2, BCL9P1, INO80E, YJU2B, SOX12, EPHX3, RHCG, FAM90A25P,
MTND4LP13, MAP2K7, NTMT1, LCN1P1, TRAV40, ZNF335, MTATP6P24, SRD5A3, NADSYN1, ZNF703, ZNF446, SLC9A1, RP4-609E1.2, PKMP3, SEMA4C, ZIC3, BTNL9, RP11-57K17.1, ABC13-47488600E17.1, PYCARD, HLA-G, RP11-317B3.2, WIZ, SIGLEC14, DNAJC5,
RP4-597J3.1, RP11-512M8.5, FAM180B, RP11-269G24.8, FOXRED1, DPRXP5, SUCLA2P1, TNFRSF1B, KRT17P5, AGAP3, RPL29P7, RALGDS, FRMD4A, AKR1B1P6, SNRPEP6, DGKQ, CYP2T1P, RP11-136F16.2, CHERP, RP11-496I2.5, BMS1P21, C16orf82, PAK6, OR5BE1P, EHD3,
ZNF439, RP11-1180F24.1, AC007560.1, NUCKS1P1, RP11-297B17.2, RPL7P24, ZNF513, PLEKHG5, LCNL1, RPL7P34, OR2AL1P, AKAP8L, CYCSP4, BRD4, CHRNA7, ADAT2, RP11-417N10.3, TSC22D2, CDH8, RP11-421K23.1, SPATA8, CTSLP8, TBCD, RP11-11A5.1, OR1K1,
ELOF1, ADAM12, IL6RP1, AC226150.3, WDR3, MRPL53, SLC30A3, RGL3, ANAPC2, MRM3P2, MUC5B, HHATL, TESK1, RP11-244J10.1, KRT37, SKI, WFS1, ADAMTS8, WDR4, NECAB1, ATP5MGL, RP11-3K24.1, HMGB1P11, DHH, PKN1,
SLC25A51P1, CCDC200, MAST3, SLC5A2, SPOPL, AC006116.13, UCK1, MTCO1P31, OSR1, OR6W1P, METTL13, AC092664.1, CXXC1, QTRT1P1, RPL7P60, AMIGO3, KCNV2, SP2, KCNT1, IL36A, TRBV10-3, KLF18, MAP1S, TNFRSF25, WBP2,
DGKA, TNRC18P1, MYO9B, FGF9, CHTF18, SLC6A18, ANKRD20A11P, TENM4, MTND5P25, FCF1P1, AC012362.3, ZSWIM4, SALL3, PIGZ, CTSD, RP4-614O4.11, DDA1, RP11-331F4.4, YWHAZP3, RP11-44F21.4, SOFU1, SFT2D3, B4GALNT4, KLHDC4, PIGQ

Transcription factor: AKAP8 (A-kinase anchoring protein 8)
